# regulation of Schwann cell migration

Organism: Mus musculus
Source: Gene Ontology annotations
Aspect: biological process
Evidence codes: ISO sequence orthology

Any process that modulates the frequency, rate or extent of Schwann cell migration.

Genes annotated directly (1):
- Vim (vimentin): involved in, ISO

Further genes annotated to more specific terms (9):
Cers2 Fas Fgf9 Fubp1 Grin1 Lrp1 Ntm Ptprz1 Tiam1

Identifier: GO:1900147
Parent terms: is a regulation of glial cell migration
Regulates: regulates Schwann cell migration
Child terms with annotated genes: negative regulation of Schwann cell migration (2); positive regulation of Schwann cell migration (7); regulation of Schwann cell chemotaxis (1)
